# PD230856

Organism: Homo sapiens
Source: Probes & Drugs

Targets (11):
- GLA (galactosidase alpha): biochemical pActivity 4.45
- HSD17B10 (hydroxysteroid 17-beta dehydrogenase 10): biochemical pActivity 5.5
- GAA (alpha glucosidase): biochemical pActivity 4.45
- CASP7 (caspase 7): biochemical pActivity 4.8
- ALDH1A1 (aldehyde dehydrogenase 1 family member A1): biochemical pActivity 5.1
- M1AAP: biochemical pActivity 4.52
- LEF: biochemical pActivity 5.0
- CASP1 (caspase 1): biochemical pActivity 4.8
- KDM4E (lysine demethylase 4E): biochemical pActivity 5.45
- IMPA1 (inositol monophosphatase 1): biochemical pActivity 4.5
- HPGD (15-hydroxyprostaglandin dehydrogenase): biochemical pActivity 5.45
